Organism: Arabidopsis thaliana
Source: Plant Cistrome DAP-seq (O'Malley et al. 2016)
Assay: DAP-seq on PCR-amplified, unmethylated leaf genomic DNA
Peaks: 397
Target rule: peak summit from 1,000 bp upstream to 200 bp downstream of the gene start

Genes with a peak near their start (153):
AT5G44680, PAO1, AGO1, OZF2, WNK2, NAC077, AT5G23610, PSS1, AT1G16080, AT2G01010, AT5G05795, LCR7, AT5G65445, HOL2, AT1G70949, POLGAMMA1, AT5G40847, RPT2, AT5G02570, AT1G20310, AT5G57785, TLP8, AT1G34570, AT5G44600, AT2G01023,
UPM1, AT5G05790, AT1G62000, AT5G67488, AT1G04330, AT1G62420, AT5G35560, AT3G13000, CAM1, AT4G29310, AT5G36960, AT1G77790, IRT2, LGT5, AT2G08986, AT5G25230, NAC049, AT2G43930, AT4G32175, AT2G30560, AT1G80870, VIP2, AT2G27800, BGAL14, CEV1,
AT4G36635, CRS1, MYBR1, AT5G64730, EMB2754, AT4G21910, MIR404, AT3G58800, AT2G21520, HAOX1, AT2G10440, AT2G01021, AT2G01020, AT1G10310, AT5G40340, AT5G05180, AT4G37240, CYS2, IDD1, WOX13, NAP, TRI, EIF3G2, SCRL10, AT2G33200,
ADR1, U2.2, AT1G77520, AT5G03220, AT1G68185, TEM1, AT2G31560, AT5G10340, AT2G22802, AT1G22882, AT1G14450, AT3G54440, P4H5, PP5.2, AT1G54410, AT5G49120, AT3G63003, AT1G70750, AT4G20250, AT4G19670, AT3G14140, CTL2, VFB1, AT3G59940, AT4G33800,
BAM1, AT1G11710, AT3G50800, AT3G01930, AT4G11690, EC1.5, AT3G63006, MYBC1, AT1G70950, NAT12, AT4G16260, AT1G74840, AT1G12030, AT4G15620, ATSDI1, EBP, WRKY9, AT3G50880, AT3G47480, AT3G57640, UBP17, AT3G41979, AT1G77800, AT2G33720, AT1G54420,
SOB3, AT2G16586, AT3G52561, NDL2, AT3G26235, BT4, AT2G41890, PUM11, AT1G51670, AT3G51220, EIL2, AT1G30200, DIS2, AT3G57980, AOP3, AT5G28830, AT1G58007, AT5G45700, AT5G09630, SCPL19, AT2G31550, GID1A, AT5G03230, AT5G40140, CRR4,
AT2G24350, MAP70-5, RIE1

Regulon: NUC binding targets
Family: C2H2
Product: C2H2-like zinc finger protein
GEO sample: GSM1925248
